Kinase: NUAK1 (NUAK family kinase 1)
Organism: Homo sapiens
Source: PTMsigDB
Category: kinase substrate sites from in vitro kinase-to-phosphosite screens

Substrates and sites (22):
- ANKS1A (ankyrin repeat and sterile alpha motif domain containing 1A): S663
- APEH (acylaminoacyl-peptide hydrolase): S187
- ATXN3 (ataxin 3): S260
- CDC42BPB (CDC42 binding protein kinase beta): S474
- CDC42EP1 (CDC42 effector protein 1): S192
- DOCK7 (dedicator of cytokinesis 7): S1392
- FAM120A (family with sequence similarity 120 member A): T413
- HNRNPH1 (heterogeneous nuclear ribonucleoprotein H1): S23
- IDH1 (isocitrate dehydrogenase (NADP(+)) 1): S6
- LMNA (lamin A/C): S295
- MPZL1 (myelin protein zero like 1): S136
- MYH9 (myosin heavy chain 9): S1892
- NELFE (negative elongation factor complex member E): S139
- NKRF (NFKB repressing factor): S618
- NUAK1 (NUAK family kinase 1): S388; S266; S445; T356; T357
- PDLIM5 (PDZ and LIM domain 5): S259
- PEA15 (proliferation and apoptosis adaptor protein 15): S116
- PSMG1 (proteasome assembly chaperone 1): S159
- RSL1D1 (ribosomal L1 domain containing 1): S361
- SERBP1 (SERPINE1 mRNA binding protein 1): S202
- VIM (vimentin): T436
- ZC3HAV1 (zinc finger CCCH-type containing, antiviral 1): S492
